Organism: Homo sapiens
Source: Enrichr library DepMap WG CRISPR Screens Sanger CellLines 2019
Set type: genes whose CRISPR knockout reduces the fitness of a cancer cell line
Resource: https://depmap.org/

Genes (187):
SNAPIN, ANXA8L1, WRN, PIK3CA, PRAC1, ZNF212, MRPL57, HNRNPA2B1, KLRC2, CCDC86, TIMM17A, BTAF1, SLC25A5, SHLD1, ABRAXAS1, CKS2, MRGBP, USP8, CDCA2, RGPD2, MPHOSPH8, EFNA3, PIGY, MRPS5, TLK2,
COQ4, DPY30, CYCS, CEP350, HRK, MAGED4, KRTAP9-6, COQ2, PPM1D, NDUFB10, SPANXA2, GNB1L, YARS2, USP7, DNAJC9, XAGE3, SCAP, MRPL43, WDR74, GPX4, BTBD7, ZBTB10, COIL, TIMM23, DCTN4,
APIP, KRTAP5-3, RNF11, LCE3D, H2AC12, CEP192, SART1, ARMC10, AK4, COG8, FAM204A, RFC1, MBTPS2, NSMCE3, NAA38, XCL1, PPAT, SMAD4, MAD2L1BP, ODF1, MCL1, PSMD8, MRPL35, TJAP1, MAU2,
HUWE1, COG3, INTS12, ACIN1, NUMA1, PDCL2, ERCC6-PGBD3, TRIM73, NAA30, FOXA1, GTF2H2, DNAJA1, BMPR2, MDM2, UBC, VPS37A, KRTAP10-9, CENATAC, TOMM20, GAR1, NOLC1, BARD1, PDE12, NXF1, YPEL5,
PDS5A, TYMS, COXFA4, MAP1LC3B, AMBRA1, CHD4, PSMC5, WAPL, PA2G4, RWDD4, PRPF39, ETFRF1, FTSJ3, ERCC6L2, YY1, FNTB, DEFB103B, NOTCH2NLA, RDM1, TTF1, MRPL41, MRPL17, VPS54, MRPS33, ADH5,
MRPL50, SLC6A8, KCNJ9, SLC25A38, TCERG1, KRTAP4-8, GPR34, KIF20A, CITED2, MED19, MT1B, TBX3, EIF3H, CDCA5, HIGD2A, RBM48, COX20, ST3GAL1, RSPH10B2, CDAN1, BTF3, RPL22L1, POU5F1, STAMBP, FPGS,
TEKT4, AMD1, ISCA2, CEP290, RPUSD4, UROD, TFB2M, RSRC2, SMARCD1, BRD7, AR, MRPS34, HEXIM1, MLST8, DCLRE1B, TAF5, RAB1A, PDE6H, CCDC174, SACK1D, TUBB4B, RNF168, PNISR, NOL11, CCAR1,
ZNF141, MED12, SRP72, MRPL42, VTI1B, CDK4, PPP1R15B, SUMO2, CD86, CHCHD3, WDR55, PIM3

Gene list: 22Rv1
